Gene set: intercalate nucleus
Species: Mus musculus (genes given as human orthologs)
Database: Harmonizome dataset Allen Brain Atlas Adult Mouse Brain Tissue Gene Expression Profiles
Set type: tissue
Association: gene-tissue associations by differential expression of gene across tissues
Measurement: gene expression by in situ hybridization

High expression (200):
OR6A2, PCDHA1, BMPER, SENP8, VSIG8, HCRT, TIPRL, OXNAD1, TEX56P, TERB1, GPX1, ADCY10, WFDC5, LAMP2, SWSAP1, LANCL3, MYADML2, SLC22A15, ANKMY1, DPT, CEND1, CDC6, THEMIS, USP44, PCDH9,
HAS2, FHDC1, BACH2, FREY1, SHD, LSM12, RPL27, MEIOB, HSD17B1, RABGAP1L, GEMIN6, PCDHB3, KHDC4, SQSTM1, GPR82, PEAK1, GJB3, GJC1, CBX4, FIGN, PMCH, PPP2R5E, COX7A1, GLRX2, ADARB2,
IQCK, ABHD12B, CRYBG1, ICE2, GRK1, CASP16P, COX7A2L, QRFPR, PTPN7, CLDND2, C6orf15, TAB3, CSRP1, ODAPH, ANKLE1, OR1N2, LRRC38, NKAIN2, ZNF189, SDF2L1, ZNF143, ADRA2A, TP63, CENPC, IRF6,
PINX1, C3AR1, CLK3, SAMD5, APC, SOCS6, S100A13, CAND1, OR10V1, SLC35E2B, RRAD, PEG3, CORO2A, PPARD, EXTL3, ERO1B, ARL5C, EIF2B3, CCDC60, PRSS37, SEMA4D, WFDC9, CHD9, SPTLC2, C19orf38,
LIG4, GBE1, LEF1, PLEC, EIF4A2, RIPPLY2, TLN2, FRYL, HTRA4, SECISBP2L, REG4, TRDMT1, FBXO48, SAP18, SLC45A1, SCUBE2, OR51F2, PTF1A, DYNC1H1, VASH2, TOPBP1, RAMP3, ALX4, ZP3, RAD51D,
TRAPPC3L, ABCA9, GARRE1, FRMD8, PRSS41, XPA, CETN1, BPGM, MYLK4, AZI2, TNNT1, TBC1D22A, RNASE9, ALPI, FBXO22, S100G, ANKRD22, STARD6, WNT3A, IRAK4, TRMT10C, PTH1R, KRT31, GSS, VMO1,
ADGRF5, PPP1R14A, ISL1, SYT9, ARHGAP24, KCNS3, TACC3, SYDE1, SH3D19, WDR86, NARF, BRI3BP, LRTM2, SACK1E, RETREG1, IAH1, ST6GALNAC1, ENAH, ADAMTS19, TM7SF2, COCH, RILP, BICDL2, ATXN1, CNTLN,
SV2A, GART, UCN3, HACD4, GLIPR2, ATXN10, CDC42EP2, AKR1C4, AFAP1, RAB37, SLC9B2, MYO6, BHLHE23, CDC25C, FPR2, RAPGEF6, VANGL1, PLEKHG1, IL18R1, MIS12, RAD54L2, CRYBB3, RAB38, ATG4A, DDAH1

Low expression (207):
ZNF667, NUFIP1, DUOXA2, AHSG, XTBD1, A1CF, LYSMD3, CYP26A1, FSCN3, TLR8, GTF2A2, KDM8, TMTC3, LEP, ATP10B, OR6B1, CCDC63, C1QTNF9B, LAMA3, PGC, MAP4K1, C11orf86, ADAM18, KCNQ4, KRT32,
HSD3B1, TMEM221, TIMD4, PCDHGB1, TAGLN2, CASP8, BTK, GLYCTK, RNF212, BLZF1, TNFRSF11B, OR10W1, MEOX1, CYP3A7, TMPRSS12, ITGBL1, PIN1, WFIKKN1, WSCD2, CTSK, ACKR4, RNF213, MESP1, VPS36, ZNF780B,
PRSS12, RABL3, ASB5, STAG1, SMURF2, H3C15, RPA3, IZUMO1, PKD1L3, COG4, SFRP1, SLAMF9, TAP2, PGGHG, GASK1B, DDR2, TTC9B, MMD2, CDKL4, COMMD1, B3GALT4, PSMD12, LAYN, PRPF40B, C12orf42,
TMEM117, PHIP, DCBLD1, TERF2, TBC1D8B, TRAM2, ING5, GPX7, SLC6A14, CNOT4, USB1, ERCC6L, RAG2, CEP20, GFPT2, LPAR5, HLTF, HIPK3, CEP72, ATAD2, SLC17A2, PADI1, CATSPER1, PPP4R3B, CRIPT,
GTSF1L, ZFP82, MMP11, PCDHAC1, LSM2, PLK5, TAS2R41, SLC25A24, CD7, TMEM255B, KRT39, PPP1R14D, NFYA, EPB41L5, RSPO2, SOX5, BTBD16, CFLAR, GARIN5A, SUSD4, TMCO4, NAF1, VPS26B, TRIM10, LRRC14B,
STMND1, LEO1, PPM1D, IGSF21, RNF144A, NUBP2, PTPRU, FXYD1, NUDCD2, DPP3, NEURL1, IL24, FAAP24, ESS2, TUBD1, GDF9, GRXCR2, C8G, PRR23A, TRMT6, SMAD3, CD96, ETFB, KANSL1L, AGRP,
KRCC1, ARL5B, IL1R2, SLC35D4, DPM2, CTDSPL, PTBP3, HYAL2, GIPC2, MZF1, PER3, PPIE, RFX3, TAAR2, CNKSR2, RNF40, ACAD10, PLSCR1, DEGS2, STAP2, ATM, LYPLAL1, TATDN3, METTL18, HPS4,
TMEM101, LHX4, ANTXR1, EBF1, GATA4, GPR87, EXOC5, NAA15, DENND3, KDM2B, PCBD2, IKZF4, SCAMP4, CXCR2, ACSM4, HEMGN, CPA1, AOX1, DND1, LZTFL1, FDXACB1, CLN8, CHST15, CFAP206, MPL,
MRGPRX2, MATCAP1, PKIB, NSMCE1, SLC2A2, BRCC3, PIK3C2A
